Streptomyces griseus: curated Gene Ontology annotations
Source: UniProt-GOA
Evidence codes: EXP inferred from experiment; IDA direct assay; IPI physical interaction; ISS sequence or structural similarity; NAS non-traceable author statement

15-cis-phytoene synthase activity (molecular function, GO:0046905)
- crtB (Phytoene synthase): enables, ISS

AMP kinase activity (molecular function, GO:0004017)
- adk (Adenylate kinase): enables, ISS

DNA-binding transcription factor activity (molecular function, GO:0003700)
- arpA (A-factor receptor protein): enables, IDA PMID:10540289

S-methyl-5-thioadenosine phosphorylase activity (molecular function, GO:0017061)
- pgeF (Peptidoglycan editing factor PgeF): enables, ISS

acyltransferase activity, transferring groups other than amino-acyl groups (molecular function, GO:0016747)
- rppA (1,3,6,8-tetrahydroxynaphthalene synthase): enables, IDA PMID:10476972

adenosine deaminase activity (molecular function, GO:0004000)
- pgeF: enables, ISS

aminodeoxychorismate synthase activity (molecular function, GO:0046820)
- pabAB (Aminodeoxychorismate synthase): enables, ISS

dTDP-4-dehydrorhamnose 3,5-epimerase activity (molecular function, GO:0008830)
- strM (dTDP-4-dehydrorhamnose 3,5-epimerase): enables, ISS

dTDP-4-dehydrorhamnose reductase activity (molecular function, GO:0008831)
- strL (dTDP-4-dehydrorhamnose reductase): enables, ISS

dTDP-glucose 4,6-dehydratase activity (molecular function, GO:0008460)
- strE (dTDP-glucose 4,6-dehydratase): enables, ISS

glucose-1-phosphate thymidylyltransferase activity (molecular function, GO:0008879)
- strD (Glucose-1-phosphate thymidylyltransferase): enables, ISS

glycerol kinase activity (molecular function, GO:0004370)
- glpK (Glycerol kinase): enables, ISS

identical protein binding (molecular function, GO:0042802)
- sgraIR (SgraIR restriction enzyme): enables, IPI with UniProtKB:Q9F6L0 PMID:21151881; enables, IPI with UniProtKB:Q9F6L0 PMID:24055317

indolepyruvate C-methyltransferase activity (molecular function, GO:0030747)
- ind1 (Indolepyruvate C-methyltransferase): enables, EXP PMID:809439; enables, EXP PMID:25730866

terpene synthase activity (molecular function, GO:0010333)
- Q9F1V8 (2-methylisoborneol synthase): enables, ISS

carotenoid biosynthetic process (biological process, GO:0016117)
- crtB: involved in, ISS

glycerol metabolic process (biological process, GO:0006071)
- glpK: involved in, ISS

melanin biosynthetic process (biological process, GO:0042438)
- rppA: involved in, IDA PMID:10476972

negative regulation of DNA-templated transcription (biological process, GO:0045892)
- arpA: involved in, IDA PMID:10540289

negative regulation of sporulation resulting in formation of a cellular spore (biological process, GO:0042174)
- arpA: involved in, NAS PMID:2111804

polysaccharide biosynthetic process (biological process, GO:0000271)
- strL: involved in, ISS
- strE: involved in, ISS

streptomycin biosynthetic process (biological process, GO:0019872)
- arpA: involved in, NAS PMID:2111804

terpene metabolic process (biological process, GO:0042214)
- Q9F1V8: involved in, ISS

cytoplasm (cellular component, GO:0005737)
- adk: located in, ISS
- arpA: located in, IDA PMID:2502536
